# pentameric IgM immunoglobulin complex

Organism: Homo sapiens
Source: Gene Ontology annotations
Aspect: cellular component
Evidence codes: IBA biological aspect of ancestor; IDA direct assay

A circulating form of IgM consisting of a pentamer of IgM core units with a single J chain polypeptide.

Genes annotated directly (3):
- IGKV3-20 (immunoglobulin kappa variable 3-20): part of, IDA (part of blood plasma) PMID:23250751
- IGHM (immunoglobulin heavy constant mu): part of, IDA (part of blood serum) PMID:21786026; IDA (part of blood plasma) PMID:23250751; IDA (part of colostrum) PMID:24145934; IDA PMID:32029689; 2 more
- JCHAIN (joining chain of multimeric IgA and IgM): part of, IDA (part of blood serum) PMID:21786026; IDA (part of blood plasma) PMID:23250751; IDA (part of colostrum) PMID:24145934; IDA PMID:32029689; 3 more

Identifier: GO:0071756
Synonyms: pentameric IgM antibody
Parent terms: is a IgM immunoglobulin complex, circulating
